Motor incoordination-myopathy-respiratory insufficiency-progressive cerebellar atrophy syndrome
Homo sapiens, Orphanet rare diseases and associated genes

Identifier: ORPHA:715623
Parent terms: is a Cerebellar ataxia with peripheral neuropathy; is a Autosomal recessive syndromic cerebellar ataxia; is a Non-dystrophic myopathy

Associated genes (1):
- RFC4 (replication factor C subunit 4): disease-causing germline mutation(s) (loss of function), PMID:39106866
